Organism: Candidozyma auris
Source: Gene Ontology annotations
Aspect: molecular function
Evidence codes: IEA electronic annotation

Genes annotated directly (1):
- CJI97_004863: enables, IEA

GO term: protein C-terminal S-isoprenylcysteine carboxyl O-methyltransferase activity
Catalysis of the reaction: S-adenosyl-L-methionine + protein C-terminal S-farnesyl-L-cysteine = S-adenosyl-L-homocysteine + protein C-terminal S-farnesyl-L-cysteine methyl ester.
Identifier: GO:0004671
Synonyms: protein-S-isoprenylcysteine O-methyltransferase activity
Parent terms: is a protein C-terminal carboxyl O-methyltransferase activity; is a S-adenosylmethionine-dependent methyltransferase activity
